EN1 (engrailed homeobox 1)
Homo sapiens, ChEA3 tissue library, upper GI

Content: genes co-expressed with the factor in samples of this tissue

Co-expressed genes (300):
GEMIN8P4, MTX1LP, HOXC13, NEK2P4, KRT9, DEFB126, SLC9A3P2, RP5-961K14.1, SSTR5, SLC25A5P5, C1QL4, OR7C2, EGFR, HOXD12, POLD2P1, VAX2, HOXD11, FOXM1, SRP9P1, PKM, ABHD17AP4, TLX1, PAX7, SLC7A8, ALX4,
MYBL2, HMX1, XRCC6P2, PPIAP9, YWHAZP2, CDC25B, KCNH4, HMGA1P8, COL17A1, ULBP3, KRT74, TIGD3, PSPHP1, SCD, ALPP, NPBWR1, HNRNPA1P59, DUSP5P1, HOXC10, ALG1L6P, RP11-989E6.13, RANP1, RP11-458F8.1, GJA3, RP11-5P18.10,
LHX3, AC018641.7, SUMF2, AJUBA, PFN1, XRCC6, PDIA3, HNRNPA1P8, VN1R20P, RP11-565P22.6, G6PD, RP11-146E13.5, RP11-262H14.5, HDGF, TPX2, HNRNPA1P28, ESPNL, LMNB1, FASN, KLK14, POTEF, TSSK6, PADI3, GTF2IP5, RP11-603B24.2,
NAP1L4P2, HOXD13, RPN2, CHCHD2, HSPE1P3, FAM53A, NCAPD2, KRT8P5, EIF5A, OAS3, HOXC9, KCNJ5-AS1, CRYBB2, IQCJ-SCHIP1, INHA, RP4-641G12.4, ANLN, CCDC187, TEX19, CHCHD2P8, RP11-500M8.7, AL021546.6, KLK9, YBX1P2, ITGA6,
EIF4H, ITGB4, ACTL8, RPSAP76, KLK6, PLK1, MCM7, ISG15, FSCN1, CSE1L, SLC3A2, H2BW1, RANGAP1, RP11-622C24.1, RP11-100G15.7, RP4-738P11.4, GAPDHP38, HNRNPA1P26, RP11-571M6.15, BNIP3P11, HNRNPA3P12, YWHAG, GAPDHP58, EMX1, DARS2,
CCT6A, GOLGA8K, ATP1A1, CAPN1, WNT3A, VOPP1, POTEKP, FAM201B, LAMA5, MSN, ZNF890P, WNT7B, TAS2R38, RP11-434D2.11, CCT5, NUP210, PRPS1P2, KPNA2, ZNF488, SAPCD2, NECAB2, GOT2, CTD-3074O7.11, ANXA2P1, MYOF,
RP11-540B6.2, HOXD9, MMP14, YBX1, PPIAL4C, SH2D2A, AC078899.1, AHCY, GAPDHP65, RANP6, GAPDH, NUTM2F, EEF1A1P16, RP11-61N20.3, ARTN, AC090945.1, CDH3, TPI1P2, UCN2, VAV2, ST13P4, RBMXP2, CHCHD2P2, AP000349.1, AP000349.2,
ACTG1P24, ACTG1P11, ACTG1P2, GAPDHP69, IRAK1, CEP55, PSPH, ST13P13, RP11-274B21.4, ADAR, BNC1, TSSK5P, HNRNPA3P10, OXCT2, RP11-550F7.1, POM121, WNT10A, SF3B3, PXN, GRIN2D, CS, BTBD16, MMP13, RP11-293I14.2, SLC25A5,
MTSS2, HMGN2P8, TIMCCP1, PRNP, ARF3, ST13P3, ELF4, PKDREJ, UNC13D, KRT5, RCC2, AC096582.9, DAMA-236L13.20, TUBB4B, RP11-108O10.8, HK2P1, PCNA, SNRPFP1, EIF4A1P7, FERMT1, KRT82, SETP14, PRR25, ZNF572, VSX2,
CCT3, CCT5P2, FIBCD1, TPM3, RP11-244F12.1, CYP2F2P, RP11-34P13.16, IRX2-DT, LDHA, CTD-2033A16.2, BST2, NUP188, COL6A4P1, XRCC6P5, SNRPB, RFWD3, KDM1A, LGALS3BP, UBQLN4P1, TP53TG5, ATOH7, CPA5, RP11-216L13.21, SUPT16H, LMNA,
KRT8P48, LPCAT1, MKI67, MT-CO1, CTD-2313D3.1, SHMT2, KRT8P14, SLC39A1, GARS1, USP32P3, LY6E, TUBB2BP1, ACTBP1, SLC7A5, PRB3, PGAM1, TAGLN2, SSU72L5, POLR2A, ZNF280A, TVP23C-CDRT4, ANXA8, EIF3B, RP11-343C2.11, SENP3-EIF4A1,
ANKRD63, AARS1, MCM4, RPL9P29, CTC-308K20.3, HSPE1-MOB4, RP11-390G14.1, RP3-323B6.1, SCRN1, RP11-761N21.2, GAPDHP67, CTSZ, SCDP1, GPC1, AGRN, TPD52L2, KRT18P28, YWHAZP4, LAMP1, KRT8P13, TOMM34, AC005077.7, ITIH6, GAPDHP71, KRT8P32
